Organism: Arabidopsis thaliana
Source: Gene Ontology annotations
Aspect: biological process
Evidence codes: IBA biological aspect of ancestor; IMP mutant phenotype

Genes annotated directly (1):
- ALA3 (aminophospholipid ATPase 3): acts upstream of or within, IMP PMID:18344284 | involved in, IBA

Further genes annotated to more specific terms (3):
- RPA (root and pollen arfgap)
- AGD9 (ARF-GAP domain 9)
- AGD8 (ARF-GAP domain 8)

GO term: Golgi vesicle budding
The evagination of the Golgi membrane, resulting in formation of a vesicle.
Identifier: GO:0048194
Synonyms: Golgi-derived vesicle budding
Parent terms: is a vesicle budding from membrane; part of Golgi vesicle transport
Child terms with annotated genes: Golgi transport vesicle coating (3)
